CIITA (class II major histocompatibility complex transactivator)
Homo sapiens, RegNetwork

Targets (46):
S100A4, RFXANK, HLA-DRA, HLA-DMB, HLA-B, RFX5, HLA-F, STAT1, HLA-DPB1, XPO1, HLA-DMA, SIRT1, RFXAP, HLA-DOB, PLXNA1, TAF6, PSMC5, ZXDC, SLC26A3, HLA-A, MMP9, HLA-DRB1, HLA-G, COL1A1, NCOA1,
HLA-C, IRF1, HLA-DOA, CREBBP, HDAC5, COL1A2, KAT2B, CREB1, HLA-DQB1, RAB4B, PRKACA, HLA-DRB3, IRF2, NFYC, HLA-DRB4, HLA-DRB5, NFYA, FASLG, HDAC4, IL4, NFYB
